Compound: FR122047
Species: Homo sapiens
Database: Probes & Drugs

Targets (14):
- CYP1A2 (cytochrome P450 family 1 subfamily A member 2): biochemical pActivity 4.5
- HSD17B10 (hydroxysteroid 17-beta dehydrogenase 10): biochemical pActivity 4.5
- PTGS2 (prostaglandin-endoperoxide synthase 2): biochemical pActivity 4.19
- CYP3A4 (cytochrome P450 family 3 subfamily A member 4): biochemical pActivity 5.1
- KMT2A (lysine methyltransferase 2A): biochemical pActivity 4.4
- HPGD (15-hydroxyprostaglandin dehydrogenase): biochemical pActivity 4.45
- FFP: biochemical pActivity 4.2
- KDM4E (lysine demethylase 4E): biochemical pActivity 4.45
- TSHR (thyroid stimulating hormone receptor): biochemical pActivity 4.5
- CYP2C9 (cytochrome P450 family 2 subfamily C member 9): biochemical pActivity 4.7
- GLA (galactosidase alpha): biochemical pActivity 4.3
- PTGS1 (prostaglandin-endoperoxide synthase 1): inhibitor; biochemical pActivity 7.5
- ALDH1A1 (aldehyde dehydrogenase 1 family member A1): biochemical pActivity 4.55
- MEN1 (menin 1): biochemical pActivity 4.4
